Organism: Homo sapiens
Source: Gene Ontology annotations
Aspect: biological process
Evidence codes: IBA biological aspect of ancestor; IDA direct assay; IEA electronic annotation; IMP mutant phenotype; ISS sequence or structural similarity; NAS non-traceable author statement; TAS traceable author statement

Genes annotated directly (27):
- ADAMTS9 (ADAM metallopeptidase with thrombospondin type 1 motif 9): involved in, IEA; ISS; IBA
- COL8A2 (collagen type VIII alpha 2 chain): involved in, NAS PMID:2019595; IBA
- COL4A2 (collagen type IV alpha 2 chain): involved in, NAS PMID:8317999; IBA
- APP (amyloid beta precursor protein): involved in, ISS
- DAG1 (dystroglycan 1): involved in, TAS
- ITGB1 (integrin subunit beta 1): involved in, NAS PMID:19693543
- PXDN (peroxidasin): involved in, IDA PMID:19590037; IEA
- APLP1 (amyloid beta precursor like protein 1): acts upstream of or within, ISS
- MMP11 (matrix metallopeptidase 11): involved in, IBA; IEA
- TGM2 (transglutaminase 2): involved in, IDA PMID:12506096
- ST7 (suppression of tumorigenicity 7): involved in, NAS PMID:16474848
- MATN1 (matrilin 1): involved in, NAS PMID:10397755; NAS PMID:10660556
- IBSP (integrin binding sialoprotein): involved in, ISS; IBA
- SPOCK2 (SPARC (osteonectin), cwcv and kazal like domains proteoglycan 2): involved in, NAS PMID:10386950
- MATN4 (matrilin 4): involved in, NAS PMID:11279097
- ATP7A (ATPase copper transporting alpha): involved in, ISS
- MATN3 (matrilin 3): involved in, NAS PMID:10660556; IEA
- ITGA2 (integrin subunit alpha 2): involved in, NAS PMID:19693543
- COL14A1 (collagen type XIV alpha 1 chain): involved in, NAS PMID:9427527; IBA
- NDNF (neuron derived neurotrophic factor): involved in, ISS; IBA
- SLC39A8 (solute carrier family 39 member 8): acts upstream of, IMP PMID:29337306
- NPNT (nephronectin): involved in, ISS PMID:15754038
- FURIN (furin, paired basic amino acid cleaving enzyme): involved in, TAS
- SPINK5 (serine peptidase inhibitor Kazal type 5): involved in, TAS PMID:15680911
- COL19A1 (collagen type XIX alpha 1 chain): involved in, NAS PMID:1639419; IBA
- NF1 (neurofibromin 1): involved in, ISS
- MATN2 (matrilin 2): involved in, NAS PMID:10224097

Genes annotated directly: involved in, IBA (62):
ADAMTSL4 CCDC80 COL10A1 COL13A1 COL15A1 COL16A1 COL17A1 COL18A1 COL22A1 COL23A1 COL24A1 COL27A1 COL4A1 COL4A3 COL4A5 COL4A6 COL6A5 COL6A6 COL7A1 COL8A1 COL9A1 COL9A2 COL9A3 COLEC12 COLQ
ECM2 GFOD2 HPSE2 MANSC4 MARCO MIA MMP1 MMP10 MMP12 MMP13 MMP14 MMP15 MMP16 MMP17 MMP19 MMP2 MMP20 MMP21 MMP23B MMP24 MMP25 MMP26 MMP27 MMP28 MMP3
MMP7 MMP8 MMP9 OTOL1 POSTN RECK SMOC1 SMOC2 SPINT1 TGFBI THSD4 VIT

Genes annotated directly: involved in, IEA; IBA (20):
ADAMTSL2, ADAMTS18, ADAMTS14, ADAMTS3, ADAMTS17, ADAMTS6, ADAMTS4, ADAMTS12, DMP1, ADAMTS19, ADAMTS1, ADAMTS16, ADAMTS7, ADAMTS2, ADAMTS8, ADAMTS10, ADAMTS13, ADAMTS20, ADAMTS5, ADAMTS15

Genes annotated directly: involved in, IEA (6):
- ADAMTSL3 (ADAMTS like 3)
- ADAMTSL5 (ADAMTS like 5)
- ADAMTSL1 (ADAMTS like 1)
- COL3A1 (collagen type III alpha 1 chain)
- FBLN1 (fibulin 1)
- PAPLN (papilin, proteoglycan like sulfated glycoprotein)

Complexes and other annotated entities (5):
- Integrin alpha2-beta1 complex: involved in, NAS PMID:19693543
- Matrilin-1 - Matrilin-3 complex: involved in, NAS PMID:10660556
- Matrilin-1 complex: involved in, NAS PMID:10397755
- Matrilin-2 complex: involved in, NAS PMID:10224097
- Matrilin-4 complex: involved in, NAS PMID:11279097

Further genes annotated to more specific terms (103):
ADAM10 ADAM15 ADAM8 BMP1 CCN3 CLASP1 CLASP2 CMA1 COL11A1 COL11A2 COL12A1 COL1A1 COL1A2 COL28A1 COL2A1 COL4A4 COL5A1 COL5A2 COL5A3 COLGALT1 COLGALT2 COMP CREB3L1 CRTAP CTSG
CTSK CTSS CTSV CYP1B1 DDR2 DPT EFEMP2 ELANE ELN EMILIN1 ENG EXOC8 FBLN5 FBN1 FERMT1 FLOT1 FLRT2 FMOD GAS6 GPM6B GREM1 HAS1 HAS2 HAS3 HMCN1
HPN KIF9 KLK4 KLK5 KLK7 LAMC1 LOX LOXL1 LOXL2 LOXL3 LOXL4 LTBP4 LUM MFAP4 MPV17 MYH11 MYO1E NID1 NID2 NOXO1 NPHS1 NTN4 OPTC P3H4 P4HA1
PHLDB1 PHLDB2 PLG PLOD1 PLOD2 PLOD3 PRICKLE1 PRSS1 PRSS2 QSOX1 QSOX2 RAMP2 SCX SERPINF2 SERPINH1 SH3PXD2B SULF1 SULF2 TGFB1 TGFB2 TGFBR1 TLL1 TLL2 TMPRSS6 TNXB
TPSAB1 WASHC1 WT1

GO term: extracellular matrix organization
A process that is carried out at the cellular level which results in the assembly, arrangement of constituent parts, or disassembly of an extracellular matrix.
Identifier: GO:0030198
Synonyms: extracellular matrix organisation
Parent terms: is a extracellular structure organization; is a external encapsulating structure organization
Child terms with annotated genes: extracellular matrix disassembly (43); collagen fibril organization (59); glomerular basement membrane development (8); extracellular matrix constituent secretion (2); basement membrane organization (22); extracellular matrix assembly (27); biofilm matrix organization (1)
